GO term: cell projection morphogenesis
Species: Homo sapiens
Database: Gene Ontology annotations
Description: The process in which the anatomical structures of a cell projection are generated and organized.
Identifier: GO:0048858
Parent terms: is a anatomical structure morphogenesis; is a cell projection organization; part of cell morphogenesis
Child terms with annotated genes: glial cell projection elongation (3); plasma membrane bounded cell projection morphogenesis (380)
Aspect: biological process
Further genes annotated only to more specific terms: 383
Evidence codes: ISS sequence or structural similarity

Genes annotated directly (1):
- PACSIN2 (protein kinase C and casein kinase substrate in neurons 2): involved in, ISS
